Organism: Drosophila melanogaster
Source: Alliance of Genome Resources curated wild-type expression

Genes expressed here (1):
- tkv (thickveins): (embryonic stage 16, RNA in situ) PMID:8044838; (embryonic stage, RNA in situ) PMID:7958946

Structure: embryonic midgut chamber 4
Posterior-most chamber of the embryonic midgut. The anterior boundary of this chamber forms from the midgut constriction 3.
Identifier: FBbt:00000456
Parent terms: is a embryonic midgut chamber
